Organism: Caenorhabditis elegans
Source: WormEnrichr library GO Biological Process AutoRIF Predicted zscore
Set type: genes predicted for the term from their co-expression with genes already linked to it

Genes (200):
kcc-2, gsy-1, set-27, C34C12.8, fbxl-3, abcf-3, lars-2, F30F8.9, cct-6, tufm-1, ncx-2, hxk-2, Y54E2A.4, noa-1, adsl-1, del-9, mrpl-10, fask-1, snt-5, mrpl-37, dap-3, iars-2, mpz-1, nca-2, let-754,
lev-10, tomm-40, atad-3, ilcr-1, vha-11, madf-9, mrps-18C, cox-15, adt-2, ceh-18, cox-18, nuaf-5, trpp-8, R119.3, pdhb-1, lhgd-1, spl-1, F48C1.6, gas-1, F52C9.3, gmps-1, Y54E10A.11, dis-3, acdh-9, mrpl-24,
coq-8, gbb-2, ztf-17, natb-1, dhs-24, ipgm-1, hmgs-1, hmgr-1, rskn-2, F52C12.2, K02D10.1, pitp-1, K05C4.2, slc-25A37, ldh-1, mrpl-21, hsp-75, pes-7, nuo-5, Y54F10AM.8, mrps-35, K10C3.5, mars-1, nhl-1, bca-2,
wah-1, tag-151, fars-3, arrd-14, timm-23, gfm-1, tomm-70, clu-1, catp-6, abts-3, mrpl-50, ric-7, mtrf-1L, F32B5.7, mma-1, tom-1, ndus-8, mrpl-4, mppb-1, alh-6, alkb-1, cri-3, cps-6, tufm-2, K02F3.2,
phb-1, egl-8, arc-1, slc-36.2, trd-1, gcn-1, tpi-1, F46B6.6, cah-3, nuo-4, ZK1236.1, Y45F10D.7, vars-1, dars-2, F09E5.3, bckd-1B, pges-2, Y37E3.17, mrps-7, mrps-30, faxc-2, acl-11, Y53G8AR.8, lim-9, esyt-2,
gop-1, mrpl-22, mek-2, arx-1, dlst-1, unc-13, mrps-12, mrpl-19, coq-5, famh-136, mppa-1, mrpl-45, dlat-1, mrps-9, got-1.2, pmr-1, arrd-18, prdh-1, fars-2, kdin-1, prdx-3, taco-1, vps-8, plc-4, let-630,
F40A3.6, C18B2.3, klp-4, eelo-2, pde-6, aldo-1, enol-1, W04E12.7, trak-1, dhod-1, Y116A8C.27, coa-4, pgm-2, pld-1, phb-2, pdfr-1, R144.12, iars-1, fbxa-64, oxa-1, haf-9, rpy-1, mrps-27, ddl-3, cox-10,
F46F11.1, H43I07.1, coq-1, mrps-15, gcy-28, F59E12.16, ttc-37, mrps-26, tin-44, F45F2.9, mrps-14, T14B4.1, mrpl-38, mrpl-46, mrps-18B, sir-2.2, ace-2, nfs-1, ech-5, mpst-1, phka-1, mrpl-16, F54D5.7, gon-1, mrpl-39

Gene set: mitochondrial fission (GO:0000266)
